Organism: Bos taurus
Source: Gene Ontology annotations
Aspect: cellular component
Evidence codes: IEA electronic annotation; ISS sequence or structural similarity

Genes annotated directly (3):
- ANXA4 (annexin A4): located in, ISS; IEA
- PNLIPRP2 (pancreatic lipase related protein 2): located in, ISS; IEA
- VAMP8 (vesicle associated membrane protein 8): located in, ISS; IEA

Genes annotated directly: located in, IEA (5):
SLC30A2, STX3, STXBP2, SYCN, TMED10

GO term: zymogen granule membrane
The lipid bilayer surrounding a zymogen granule.
Identifier: GO:0042589
Parent terms: is a secretory granule membrane; part of zymogen granule
